Transcription factor: ZSCAN22 (zinc finger and SCAN domain containing 22)
Species: Homo sapiens
Database: ChEA3 tissue library, muscle
Content: genes co-expressed with the factor in samples of this tissue

Co-expressed genes (300):
LYPD5, FAM227A, TLR10, CCDC158, CREG2, PCDHA9, FAAP24, CCDC38, CTC-281F24.3, CYP27C1, ZNF716, AC073065.3, CFAP97D1, RP5-1000K24.2, ANKRD30BP2, RP11-153I24.5, VSIG1, RAD51D, AC156455.2, CRYBB2P1, OTOA, NME7, DNAAF1, SVOP, DDX25,
NIBAN3, DNAH7, HTN3, HERC2P8, NPFFR1, DISP2, TSPAN10, HERC2P5, SPC25, EYS, WDR17, XKR9, KCNJ15, BCAS4, C2orf81, SLC6A20, ZKSCAN3, TMPRSS11BNL, TCTN1, ADGRF1, FAM186A, LDHAL6CP, SYCP1, TSLIG3C, RP11-749H20.3,
PPP5D1P, NEK5, TCAF2, AP002962.1, CCDC144CP, CHRNB4, CYP4F8, LLNLF-187D8.1, CYP1A2, LINC02898, XRCC2, CCDC198, KCNV1, RP11-153M7.3, SCIN, CHRNA7, OR7E94P, TBC1D32, DZANK1, ODF2L, EFCAB6, GALR1, HTN1, ZBTB8B, CYP3A43,
NANOG, GSG1, ANKUB1, ORC6, SFT2D2, SHC4, CEACAM8, EPPIN, CCR4, KMO, SLC9A4, SLC27A5, ZNF470, PCDHA4, ZNF766, SCLY, SCD5, POU2AF1, PLA2G4D, POTEI, RASSF6, STRC, ASB3, CFAP69, LTO1,
AGBL4, CCDC122, HRG, ZNF101, OR11A1, ESCO2, ACTR3C, RP11-586D19.1, CFAP54, SLC6A11, RP11-47I22.4, PRSS27, CYSLTR1, SFXN2, CDKL5, ATP5MGL, SHISA9, GNRHR2, GS1-54N10.1, RILPL2, AC008565.1, TBC1D8B, ZNF439, CA5A, PPIAL4G,
ZNF492, MCOLN2, GFOD2, RP11-203I2.2, DNTTIP2, GRAMD4P3, MORC4, TMEM45A, FTO, RP11-307A17.2, MAB21L3, TAT, KIR3DX1, MGAT4C, MAS1, KLRD1, CDH7, LRRC57, WDPCP, UGT8, SPINK9, C4orf36, AC008132.13, BAGE2, OPRM1,
HHLA1, PACRGL, GLIPR1L2, ZNF765, BTBD19, ZNF347, MOBP, RFX4, OPHN1, KYNU, LRRC74B, MYT1L, ZDHHC15, TMEM212, AP1M1, SULT1B1, HSD17B2, AP005901.1, BLOC1S6, BORCS8, NOS2P3, C1orf141, AC105342.1, SLC19A4P, ZNF726,
FAM221A, WHAMMP3, SLC4A8, ARHGAP15, SLC26A8, RP11-402K9.1, MIPOL1, KIAA2012, CIBAR2, SLFN12L, GSDMA, RP11-209M4.1, ANKRD36BP2, HSD17B13, HTRA4, HELB, ABCA13, SLC5A8, SKINT1L, XKR4, FAM9B, SCGB3A2, DCDC1, PARP15, DNAH6,
CD226, SRD5A1, EFHC1, RP1-274L7.4, GOLGA6L22, GABRG3, FSIP2, ZC3H11D, OR4F17, ZNF665, TTLL9, OFCC1, PIWIL1, ZNF225, ORC4, ASTN2, DOC2A, INTU, ZNF788P, GRIN2B, AGBL2, ZNF519, MGAT4D, GABRG1, ZNF37BP,
EXD1, CCDC169, SH2D3A, MOGAT3, USP26, TTC22, ZSCAN30, UGT1A1, TVP23A, ZNF382, PNPLA1, TDRD15, AP000705.8, LCLAT1, MTRFR, RASEF, RP11-407P18.1, CCDC30, KSR2, HYDIN, AIPL1, REXO1L1P, GLYATL1, ST18, FAM241A,
C8orf34, MORC1, SPATA6L, CTD-2521M24.4, VN1R7P, CLDN16, ANKRD31, IQCF3, LRTM3, FOXD4L5, KCNE4, SACK1F, SCML4, WTIP, REDIC1, CHIAP2, TMCO5A, ADAM2, GRM5, ARHGAP42P5, RGSL1, ABCC13, CRIPTO3, LY9, SLC6A14,
IYD, CCDC148, ANKRD20A8P, ZNF26, ZNF675, KPNA5, RPS4XP5, SLC28A2, CTD-2311M21.2, C2CD4A, CNGB3, SUCLG2P4, PHKBP1, NMUR1, RP11-10O17.1, UGT2A1, FRK, SHCBP1L, ATP9B, PDE12, GSTO2, ZNF585B, OLA1P3, SLC15A5, AKR1B10P2
